regulation of spindle attachment to meiosis I kinetochore
Candidozyma auris, Gene Ontology annotations

Any process that modulates the frequency, rate or extent of attachment of spindle microtubules to kinetochore involved in homologous chromosome segregation.

Identifier: GO:1904967
Synonyms: regulation of attachment of spindle microtubules to kinetochore involved in homologous chromosome segregation; regulation of attachment of spindle microtubules to kinetochore involved in meiosis I; regulation of monopolar attachment; regulation of sister kinetochore mono-orientation
Parent terms: is a regulation of attachment of spindle microtubules to kinetochore; is a repair of kinetochore microtubule attachment defect; is a meiotic cell cycle process; is a regulation of reproductive process; part of meiotic metaphase I homologous chromosome alignment
Regulates: regulates spindle attachment to meiosis I kinetochore
Aspect: biological process
Evidence codes: IEA electronic annotation

Genes annotated directly (1):
- B9J08_001348: acts upstream of or within, IEA
